# CEBPG (CCAAT enhancer binding protein gamma)

Organism: Homo sapiens
Source: ChEA3 tissue library, prostate
Content: genes co-expressed with the factor in samples of this tissue

Co-expressed genes (300):
MTHFD2, PSAT1, TCEA1, NARS1, ASNS, IARS1, ATF1, ATF4, XPOT, GHITM, AARS1, BEX2, GARS1, CHAC1, TWF1, EPRS1, AGPAT5, GOT1, AIMP2, PSPH, SHMT2, HSPA13, TSFM, RP11-111K18.1, MAPK6,
ENOPH1, PET117, MRPS35, PDCD5, TARS1, TRIAP1, DERA, TMEM267, DDIT3, YARS2, TAF9, SLC7A11, YARS1, MARS1, H2AZ1, ACTL6A, TRUB1, CYCS, SLC38A2, LDHB, MIS12, KANSL2, HSPA9, PCK2, EXOSC8,
PPP2CA, PSMC2, GPN3, SMIM15, RPL4, SMIM13, CUL1, SEPHS1, PRELID3B, GRPEL2, CAAP1, TSEN15, EIF2S2, SLBP, AP1AR, AASDHPPT, ABITRAM, CEP20, SSBP1, DCUN1D5, DCPH1, GTF2E2, PRPSAP2, TMEM126A, PMPCB,
NAA20, SDHD, SUCLA2, EIF4EBP1, CCT8, TRIB3, STRAP, GTF2A2, CCT6A, BUD31, CBFB, SARS1, PPA1, PNPLA8, PPP6C, PPIA, PSMA4, LYSMD2, ATP5F1C, KARS1, MRPL51, CBX3, TIFA, TGDS, RSL24D1,
DHX40, CDC23, VDAC1, SRSF9, LARS1, NPM1, SLC38A1, ZW10, TSG101, PRDX3, GDI2, CNOT7, COPS3, GCH1, EIF3M, TMEM208, ALG5, TBK1, FBXO45, DCLRE1A, DPM1, ULBP1, THAP10, SMIM30, SRP54,
SET, CMAS, MRPL16, NEDD1, DLD, CYP51A1, COQ5, RRN3, TOMM22, TOM1L1, ARPC1A, MRPL45, DDX50, MTFR1, MRPL15, DIMT1, RAB5IF, YEATS4, HMBS, CHMP5, NUDT21, MRPL39, NACA, LONP1, TPI1,
ZFP1, ATP5F1B, RPL6, HNRNPF, CIAO2A, PSMD10, SLC39A14, ARPP19, PLRG1, NDUFA12, MKKS, GGH, MOCOS, GGCT, DCTN6, UTP18, DNAJB11, DNAJA2, NUP62CL, WDR36, ZFP91, CCNT1, CYB5B, DUS4L, VPS35,
MCMBP, ETFA, PSMG1, HAX1, MAGOHB, LSM5, RPL19, RPAP3, PELO, PPIL1, SRSF3, PHGDH, VBP1, SBDSP1, SEPHS2, CDC123, ATP5PO, HNRNPK, CNIH1, ZBTB6, PSMG2, MRPL40, CISD2, HINT2, SLC25A5,
PSMA1, UBE2D1, C1QBP, NCK1, MOSPD1, NIP7, TIMM23, FIGNL1, MRPL19, COPZ1, ASF1A, TXN, RPL27, RAN, CENPH, PDCD10, SEC61G, RAB10, SLC18B1, NT5C3A, RHEB, GLOD4, GOLGA7, ZNF770, FGF21,
PFDN2, RAD51AP1, ZUP1, COPB1, C5orf15, SLC71A2, NUP205, NDUFAB1, UQCRFS1, HIKESHI, TXNDC17, MID1IP1, EIF4A1, PSMA2, COQ10B, RTN4IP1, PDCL, GRPEL1, RHNO1, DCAF12, POT1, RPL26L1, PEX12, CSTF3, MRPL13,
TEX30, TOMM5, DDIT4, AFG2B, TMEM106C, AP1S1, COMMD2, HSDL1, SINHCAF, MRPS18B, RAMAC, INTS14, C9orf40, ADM2, DDX21, DUT, NDUFAF1, AAGAB, CDK7, TIMM17A, TFB2M, CCZ1, UBE2V2, PSMC1, KATNA1,
DDX28, SMNDC1, PMS2P1, RARS1, CSNK1G3, GLRX3, GFM2, NSMCE3, EIF2A, CUEDC2, MRPL32, VPS37A, XRCC6, BTF3, UBLCP1, KRT10, CCT2, PIR, SDHAF3, MTCH2, PBK, TMED7, TIMM9, EIF4H, RECQL
